Transcription factor: Ppara (peroxisome proliferator activated receptor alpha) (part 4 of 4)
Species: Mus musculus
Database: TFLink, small- and large-scale evidence

Targets, continued:
Gps2, Zfp575, Ptpn2, Chchd2l2, Pla2g4e, Plcb2, Meak7, Aqp9, Uvrag, Cklf, Dnaaf4, Tbc1d30, Dnase2a, Bend3, Cdk9, Or51e1, Akr1d1, Uts2r, Cep112, Lin37, Kcnj1, Pla2g2c, Cd93, Gfod2, Fgfr3,
Lrif1, Sucnr1, Zfp105, Arid1b, Plcl2, Thsd4, Rbp4, Tmem25, Rnf220, Kcnk3, Dynap, P2ry1, Cyp3a44, Cdkn2b, Ccdc38, Loxl4, Cd2ap, Cnot4, Gulp1, Trim68, Rsph10b, Dcun1d3, Sdcbp2, Osbpl7, Clec4d,
Exosc2, Magohb, Saal1, Plac8, Gm10392, Sde2, Pnkp, Ehd4, Puf60, Lemd1, Prr14, Tnfaip8l1, Hapln4, Rnpep, Kdm8, Mrps22, Phlda2, F11, Mcmbp, Zfp119b, Epor, Apol9b, Nabp2, Rubcnl, Eif3h,
Zfp358, Tmem50a, Ank1, Zwilch, Adamts6, Ptprb, Zfp652, Ndufa8, Sec31b, Gnaz, Tor1b, Snx6, Ppara, Zfp609, Ttll11, Nol8, Lrriq1, Nars2, Fam219a, Psmc5, Akr1c19, Exog, Tmx3, Rnf138, Zeb1,
Rdh16, Scamp5, Pds5a, Extl2, Ces1g, Cish, Ccnjl, Klhl42, Rps10, Timm8b, Wdr26, Frmd5, Rgs16, Wrn, Cntn2, Parp11, Ift57, Pcdhgc3, Bmal1, Rnaseh2c, Arhgap17, Ak2, Wdtc1, Tmem258, Exoc3l4,
Cd74, Frk, Eda, Trim65, Slc12a5, Fbxo5, Cenpv, Exoc5, Mark3, Entpd2, Abca8b, Mapk10, Tdrd5, Dnaja1, Vps36, A830005F24Rik, Gm9903, Cfd, Dgke, Rbm42, Ptpn4, Evi5l, Med17, 4930503L19Rik, Chmp5,
Morf4l2, Ccr1l1, Dbp, Cldn15, Ccdc82, Tedc2, Capn5, Ass1, Mustn1, Vrk3, R3hcc1, Rdh13, Hdac10, Ces1b, Arhgap36, Sdc4, Dctpp1, Bmyc, Stac3, Hook2, Zfp319, Kif16b, Apela, Pak1, Asph,
Ypel1, St6galnac4, Rbpms, Nxf1, Mybl2, Prpf38b, Fam3a, Gigyf1, Dok1, Ccl28, Fryl, Irf7, Prpf31, Man2a2, Rnf39, Mrpl9, Coil, Gm826, Hrob, BC029722, Xrcc2, Lims1, Plekhf2, Tmem41b, Pex14,
Usf2, Lrrc51, Rp2, Tbl1x, Wdr43, Relb, Xab2, Mansc4, Thap11, Rab7, Tlr1, Ubxn2b, Traf2, Coro2b, Cfl2, Rbm39, Srm, Arid4b, Crip3, Fmo4, Lasp1, Zfand2b, Cfap410, Brap, Cdk11b,
Ppp2r2b, Oxct1, Lefty1, Ttbk2, Telo2, Ppp2r2a, Oxsr1, Gal, Atp1b1, Mrps30, Slamf8, Ccdc85c, Cox7b, Dcp1a, Sc5d, Rbm41, Coa4, Efnb1, Slc9a3, Pnrc2, Mcts2, 9130213A22Rik, Ptger4, Ppp2r2d, Setdb2,
Cchcr1, Tcf21, 4933408J17Rik, Cd300e, Scg5, Nrarp, Khnyn, Acd, Il17c, Dcaf4, Tnnt1, Camsap2, Sat2, E2f1, Eng, Luc7l2, Slc40a1, BC051019, F930015N05Rik, Foxred2, Jcad, Magi1, Il10ra, Itch, Prr15,
Gm29094, Eci3, Aar2, Slc35a4, Alas2, P3h4, Fzd1, Slc6a13, Wdr91, Uso1, Ttc7, Spryd7, H2bc22, Gpt2, Zfp90, Tecpr1, Nxph4, Ddit4l, Vmn1r4, Shprh, Ppp3cb, Gm9936, Fbxo34, Trgv7, Adora3,
Tmem184c, Zfp740, Lrrc23, AI182371, Plaa, Pdcl3, Cyb5r2, Atg2b, Rara, Cnih1, Fam167b, Pklr, Slc25a40, Uox, B3galt2, Igfbp1, Pttg1ip, Cstad, Zdhhc3, Myo19, Fstl4, Sgpp2, Snap47, Hnrnpul1, Sulf1,
4930519P11Rik, Exoc1, Rnf152, Hspbap1, Zfp697, Lmo2, Ptpn3, Nkain4, Eef1d, 4930579F01Rik, Mettl27, F3, Mfap3l, Cep19, Gpc1, Tlr7, Ltf, Fgd4, Tbc1d2, Ranbp3, Bzw2, Erlec1, Rab3b, Mplkip, Hspbp1,
Lsm8, Tpm4, Slc38a8, Katnip, Gpx8, Bckdk, Timm10, Igdcc4, Gm14326, Marchf7, Zfp62, Syna, Ddias, Pla2g4a, Ska1, Cbx4, Klk1b11, Mettl28, Nup188, Egfl7, Rab9, Jkampl, Mthfsd, Polr3a, Camk2n2,
Rps27, Setx, Gapdhrt, F7, Rnd3, Uqcc5, Col22a1, Vmn1r54, Susd3, Klb, Max, Rundc3a, Rbl2, Prorp, Wipf3, Ecsit, Morn5, Slc38a3, Zdhhc21, Ap2a2, Lgals3, Mbd3, Dop1a, Psmc1, Mtmr12,
Mrps9, Paqr8, Zfp629, Tpi1, Hcfc2, Rundc3b, Srcin1, Glmn, Tle6, Hspa12a, Pfn2, Eea1, Mrps25, Sh3bgrl3, Il7r, Flrt3, Helb, Ccar2, Capsl, Thtpa, Sectm1b, Mpp1, Inppl1, Fbxw2, Cacnb3,
Tiparp, BC106179, Pibf1, Cant1, Opn1sw, Rnf40, Smg9, Copg2, Fnbp4, Phf20, Pecam1, Ltn1, Lcorl, Pdzk1ip1, Aldh16a1, Chd1, Hsd17b11, Phldb1, Clspn, Mrpl48, Ube3a, Cib1, Herpud1, Mgst2, Ankib1,
Chd1l, Pck2, Atf7ip2, Asl, Ets1, Dmac2l, Ankrd10, Tsen2, Gm8369, Dpyd, Stard4, Mtnd4, Il6ra, Fam227a, Sel1l, Cd300lb, Fam3c, Kbtbd3, Denr, Keap1, Zfp512, Rxra, Ovgp1, Abcd1, Stk16,
Lifr, Arl6ip1, Cobl, Hsd17b13, Ak7, Hnrnph1, Cspp1, Scara5, Prl4a1, Wls, Fam8a1, Pomgnt1, Tmem205, Dlec1, Add3, Capn3, Mtarc1, Kctd18, 4930408O17Rik, Fam219b, B4galt1, Il17rc, Pcmt1, Atxn7l3b, Klhl33,
Atg4c, Stpg1, Nkx2-5, Brd8, Lnx2, Tmem160, Wdr82, Sipa1l2, Syne3, Gm5150, Camkk1, Tubgcp6, Cst6, Rtp3, Cfap299, Aebp2, Dnajb14, Pgbd5, Mtarc2, Taf6l, Gnmt, Tufm, Exoc4, Selenot, Plscr1l1,
Gabrd, Haus3, Zfp617, Mapre3, Gcg, Zfp619, Pllp, Arhgap42, Dcaf17, Eepd1, Fktn, Gm11992, Gm10941, Usp1, Focad, Trbv12-1, Slc9a6, Akr1c21, Star, Tnfrsf17, Dnajb4, Plpp1, Anp32b, Marchf6, Pgpep1,
Taldo1, Hoxc6, Prpf40b, Zkscan7, Nudt1, Sgk3, Atp5f1a, Rtl6, Dhodh, Sgpl1, Elmo1, Pgrmc2, Atrn, Slc7a11, Gatm, Plekha4, Lyrm7, Cmtm4, Hspd1, Dpm2, Tent4a, Cd59a, Ndufb5, Lhfpl7, Nsmce2,
Vhl, Tmem237, Fbxo33, Rcor3, Tmem131, Mef2d, Ahsa1, 2310033P09Rik, L3mbtl1, Chst12, Cep295, Vax2, Zbtb16, Slfn8, Mcrip1, Hs6st1, Bcl2l12, Hnrnpa3, Rfc1, Yeats2, Mpv17l2, Togaram2, Usp39, Sp4, Inpp5d,
Ubap1l, Myo6, Ccnl1, Tmem86a, Top3b, Apol7a, Xxylt1, Cdk5r2, Ccp110, L3mbtl3, Zfp426, Rab6b, Eogt, Zfp879, Dr1, Atf6b, Spred3, Gstcd, Trps1, Mctp1, Milr1, Sema6d, Moxd2, Lats2, Trim69,
Gnpda1, Fads1, Parp16, Elovl5, Akr1c18, Ube2d3, Ninj2, Cdh1, Polg2, Dnmt3a, Zfp157, Eif3a, Gm6034, Ak5, Coro6, Hsd17b2, Gstm3, Farp2, Carmil1, Trem3, Hsbp1, Zfp438, Polr3d, Fam98a, Npr1,
Bfsp2, Or51r1, Vmn1r13, Ufl1, Sppl3, Cdc37l1, Cdc123, Ier5, Dynlt1, Vsir, Mccc1, Rab7b, Lgr5, Smarca5, Rictor, Ldah, Ccdc9b, Creb1, Mrps2, Selenof, Hmox2, Alg8, C2cd3, Zfp523, Zfp40,
Cnot12, Atp5pb, Hsd17b4, Zmat1, Hs2st1, Msh2, Anapc15, Vps51, Rrm2b, Ecpas, Ddx20, Uxs1, Zfp36l1, Plagl2, Glrp1, Ifitm10, Ss18l2, Cenpf, Slc6a21, Sf3a2, Ephx3, Phlpp2, Stx1b, Tmc8, Afap1,
Slc6a19, Them7, Snapc4, Gm37240, Gm20604, Gstm4, Bik, Zfp318, Kif7, Scn5a, Adh4, Polr2m, Smarce1, Pstpip1, Mocs1, Golim4, 4931429L15Rik, Msmp, Magix, Urb1, Polr2f, Amn1, Mbnl3, Foxp4, Epha7,
Trappc2, Rpl35, Adprhl1, Ndufs8, Zkscan4, Herc6, Rora, Dpp4, Kmt2a, Hoxb4, Fcer1g, Csgalnact2, Ptpn7, Tmem70, Acox1, Cyp2c38, Lpgat1, Plce1, E130114P18Rik, Rad23a, Hjurp, Zfp950, Echdc2, Inhbe, Fam120c,
Smarcb1, Elk4, Mtnd6, Snrpg, Mvp, Rbm12b1, Trim62, Eef1g, Alpl, Or8u8, Srsf1, Bak1, Prmt6, Mapk8, Hacd2, Prr13, Gm4841, Or10ab5, Ankrd24, Fam53b, Retreg1, Aldoc, Abcc2, Gtf2i, Slbp,
Zic3, Map3k1, Senp5, Evi2a, Ythdf2, Rapgef1, Pdgfrl, Malt1, Imp3, Tmx4, Asap1, Cdca4, Ift56, Zfp113, Rgmb, Cd1d1, Yipf4, Lactb, Itsn2, Fibp, Rdh1, Fig4, Hmbox1, Rmc1, Mapk9,
Zscan26, Atp8b1, Slc39a1, Kifc1, Ifitm6, Eif5b, Gnb4, Rplp2, Zfp709, Gap43, Zfp961, Trmt1, Vps52, Sdhc, Bri3, Mtss1, Macir, Il7, Pkig, Aven, Dazap1, Shoc2, Urah, Hmgcs1, Macf1,
Mcu, Lap3, Aoc1, Wif1, Taz, Zswim4, Farsb, Pptc7, Atp5f1b, Gsto1, Zbtb7a, Zrsr2, Rnf20, Pbx1, Dusp7, Snrpc, Dtnb, Zfp276, Pcnx2, Akr1b7, Atp5mc2, Mgmt, Antxr1, Egln1, Cdkl3,
Sult5a1, Rffl, Cnr2, Elmod2, Ncaph, Kdm5d, Lyrm2, Hspa1b, Fut7, Myh11, Ddx23, Washc2, Acot3, Micu3, Socs7, Phf8, Meis3, Grk5, Rev3l, Hars1, Ptpru, Tmem50b, H60b, Mff, Hspa1a,
Marchf5, Rad51ap2, Cnppd1, H2ac23, Dnmt3l, Thap7, Slc23a3, Phf11a, Traj3, Or1i2, Abca4, Abcd2, Vkorc1l1, Usp22, Gnb2, Casp16, Cmip, Lyzl6, Sspn, Ntrk2, Lyset, Amot, Brwd1, Tgs1, C730034F03Rik,
Pdcd6, Zfp975, Zfp386, Nmrk1, Septin2, Xkr9, Adtrp, Slc9d1, Fbxw7, Myh14, Ceacam1, Lnx1, Dop1b, Rp9, Cog6, Sec62, Il1rn, Dtx3l, Psd, Serpina3g, Ttc12, Tmem89, Dnm1, Irak1bp1, 4833439L19Rik,
Hint2, Cfap69, Slc26a10, Serpina3n, Zswim2, Pou6f1, Ap5b1, Cep126, Mnt, Zfp607b, Naprt, Mgst3, Prnd, Gmeb1, 4930522L14Rik, Trim59, Mtmr10, Nop10, Myc, Tph1, Mat1a, Nfatc2ip, Tasp1, Lamb3, Olfm3,
Spc24, Cenpk, Inava, Lama3, Frg2f1, Actb, Uqcrb, Dram1, Col23a1, Hira, Eef1e1, Pias3, Vegfc, Irs2, Yju2b, Stkld1, Vac14, Ajuba, Pkdcc, Exoc6, Phkg1, Anapc16, 1110004F10Rik, Ces2h, Dse,
Esm1, Krt23, Tm4sf4, Ltc4s, Map2k7, Tmem144, Lpcat2, Zmat3, Rpf2, Fundc2, Eif3c, Kcnb1, Cdr2l, Hacd3, Onecut1, Traf3ip2, Ramp1, Aftph, Cd53, Sorbs3, Ugt2b5, Zc3h10, Orai1, Rufy4, Mrap,
Zc3h18, Them6, Armcx4, Plekha1, Prkag3, Adar, Slc25a4, Dtx4, Adnp2, Mier2, Nfs1, Bcl6b, Mat2b, Fbxo6, Wsb1, Kdelr1, Zscan29, Cnst, Adprs, Nudc, Klra3, Maip1, Txndc11, Gng11, Pcbp1,
Foxk2, Itga1, Fbxo22, Mpeg1, Rgn, Lage3, Clpp, Spag1, Gm5089, Ntan1, Zfp1003, Uchl5, Fli1, Tom1l2, Rtn4ip1, Parvg, Trim23, Klc1, Sox30, Usp47, Spag8, Ttc41, Utp11, Glp2r, Foxj1,
Hadhb, Tzmp1, Atp8b3, Psmc3, Tlr11, Lrrc8a, Arrb2, Tdo2, Sema3g, Catip, Itpk1, Or55b3, Zfpl1, Gpr137c, Rhox1, Gopc, Kdm2b, Zfp354c, Lrp8, Gmppb, Angptl3, Bax, Mxra8, Plek2, Prdm4,
Zfp865, Emc8, Exosc9, Tom1l1, Gm37988, Szt2, St13, Tmem60, Mbd2, Tnfaip8l3, Coq10a, Nxn, Lysmd1, Pak1ip1, Cav2, Helq, Comtd1, Tpx2, Tstd3, Gcfc2, Gcc1, Pycr1, Pilrb1, Zfp280b, Zc3h4,
Tppp3, Tradd, Cyp4f40, Ahcyl2, Rpl4, Pih1d1, Tspyl1, Slc2a8, Churc1, Pla1a, Plekhg3, Sipa1l3, Srr, Arhgap20, Fras1, Tsg101, Arid2, Aldh4a1, Dvl3, Ahcy, Gtf3a, Gemin2, Ca3, Rusc1, Ttc39d,
Ugt1a6b, Nfya, C1rl, Med13, Zfp995, Nxt1, Phf7, Ifitm7, Rsl1d1, Il22ra1, Gm9776, Slc60a1, D630044L22Rik, Glt1d1, Abcb9, Tekt1, Cnksr1, Tpd52l1, Glyat, Mrpl11, Ankrd13b, Rnaseh1, Vsig8, Tinf2, Neu1,
Tmem51, Rab4a, Fuca2, Msl1, Hdhd2, Vgf, Cyp2u1, Rabl2, Relt, Tpbpa, Skic2, Wdfy4, Tcf7l2, Ccdc150, Wdr13, Lpar2, Nipsnap2, Gins3, Stx16, Ddrgk1, Rin3, Slc22a28, Nme4, Pi4k2b, Thsd1,
Ywhab, Mthfd2, Metap1, Rangrf, Kif2a, Rps13, Pitrm1, Ttll5, Rabgap1l, Rere, Hoxa5, Mfn2, Dcbld1, Csrnp1, Amotl1, Flacc1, Ints1, Sacs, Zmat4, Bcorl1, Bacc1, Cdc23, Slc26a6, Ccdc163, Klhl35,
Anapc11, Dcbld2, Odad4, Tet2, Rxrg, BB014433, Epyc, Ndufv2, Supt7l, Calhm6, 6030498E09Rik, Magi2, Deup1, Cep135, Micu2, Cyp3a25, Rpl18a, Mab21l4, 1500011B03Rik, Zfp667, Ltbp2, Csf2rb2, Dusp19, Epm2a, Plekhg1,
Rtl9, Zrsr2-ps1, Myo1h, Spats2, Fmr1, Ccl5, Slc17a2, Icmt, Chrm2, Gpatch2l, Fbxo48, Slc35a5, Gmnn, Spata33, Cpn2, Slc11a1, Plcl1, Hnrnpll, Cldn23, Thap1, Kcnc3, Ovol1, Dgki, Slc22a22, Rbm15,
Ces3a, Zfp82, Ncbp2, Egln3, Srrt, Spast, Actr10, Thpo, Zfp418, Gask1a, Tnrc6c, Cxxc1, Gtf3c4, Atp6v0a2, S100a16, Icam2, Ly6k, Kctd2, Klc2, Vps72, Ccdc61, Fbln1, Prpf40a, Mest, Acad9,
Fhit, Arb2a, Catsperg1, Mpdu1, Rnf185, Armh3, Rhbdd1, Cfap157, Nfia, Efcab3, Cad, Rasd1, Hectd2, Cnot1, Lrrc28, Dtwd1, Cd5, Cd99l2, Mapre2, Srms, Ceacam20, Ulk3, Dnajc16, Ddc, Galnt6,
Sgcg, Gdap2, Slc12a9, Qtrt1, Gypc, P2rx4, Suv39h1, Dhdds, Hpf1, Taar4, Fam221b, Adprh, Furin, Cited2, Apex2, Akap13, Ddx19a, Gm10447, Gm1110, Tor2a, Rxfp3, Fbxw9, Mxd1, Rcan1, Emsy,
Kcnj9, Ch25h, Slc46a3, Xiap, Tgm1, Sltm, Gdpgp1, Sephs1, Tmem177, Isl2, Gnpda2, Cldn34c1, Rrp36, Nsmaf, Sirpb1b, Mgat4b, Slc35b2, Gm10762, Gm20441, Acer2, Smpd5, Raly, Ctnnbip1, Dnaja3, Arhgef5,
Gm21738, Pura, Trim66, Btbd1, Rtraf, Polr1h, Ciart, Tlr4, Erbb3, Zup1, Sidt2, Timp3, Ninl, Sult2b1, Pdia3, Dclre1a, Lrrc15, Zfp236, Nvl, Bcr, Pigg, Med9, Ap2m1, Ccnb2, Dhx16,
L2hgdh, Parp10, Trmt10a, Eif3m, Rcn2, Acap2, Nat14, Eif2s3y, Pals2, Iws1, Uspl1, Fbxo10, Ctns, Cacnb2, Slc6a4, Nbr1, Atp5pd, Myrf, LTO1, Ifnar1, Hif1an, Hnrnph2, Fgf22, Shroom2, Asnsd1,
Tmem108, Gatad1, Ckap2l, Tcerg1, Mis12, Tbx6, Tle4, Arfgap2, Cd44, Cdkn1b, Slc14a1, Arrb1, Thbd, Tdp1, Vwc2l, Sphk1, Zfp282, Synm, Ankrd50, Hmbs, Fam114a2, Fzd4, Mc1r, Pxmp2, Slc25a25,
Letm2, Acad11, Nfe2l3, Serpinb8, Ggn, Zfp341, Rab3il1, Sntg2, Sh2d6, Rcn1, Zfp874b, Rims2, Usb1, Notch4, Trim47, Gyg1, Spry4, Napepld, Lonrf1, Plod1, Cyp2ab1, Cnnm4, Col27a1, Map3k10, Lmo4,
Clstn3, Gm15737, Stom, Upf1, Steap4, Cd84, Rhot1, Cyb561d1, Cyfip1, Pi4ka, Atp6v0d2, Adamts7, Gm29133, Saa1, Zic4, Mthfr, Tbc1d4, Duox2, Rpusd4, Mettl22, Htra2, Hcn4, Mcm8, Plpp7, Cemip2,
Fam114a1, Dtx3, Ankrd13a, Isg20, Pex6, Fabp1, Trmt13, Dcaf12, Lrp5, Coa5, Cuedc1, Bcl2l2, Chtf8, Rpl24, Asb8, Ctxn2, Sash3, Gga3, Lrrc41, Actl6b, Lurap1, Chst15, Esrrg, Esr1, Msantd3,
Dhx15, Gsdmd, Megf8, Lemd2, Fance, Vta1, Abcg2, Ripk3, Rnf187, Tiprl, Ms4a19, Klk1b4, Tns2, Ms4a6c, D7Ertd443e, Ypel3, Aph1c, Klf8, Smim3, Sack1b, Zfp428, Epha3, Atraid, 2310034G01Rik, Emc4,
Ggct, Trim25, Tiam1, Ascc1, Hc, Ppp1r14b, Rab3gap1, Cd276, Tmem135, Ece2, Tmem87a, Btbd10, Paip1, Sarm1, Psmb5, Slco4a1, Fbp1, Mrps16, Cyp2c39, Ikzf2, Bcl2l10, Matr3, Ifna2, Ubl7, Urgcp,
Ccnk, Ccnyl1, Hoxb6, Gtf3c1, Lgalsl, Cbr1, Clec4b1, Sec24c, Wdr37, Tcta, Cpa6, Zc3h15, Cyp2c67, Mcm3ap, Ehbp1l1, Tm9sf3, Stard6, Mrpl21, Lsm11, Bid, Ccnd1, Exosc7, Npepl1, Iigp1c, Stap2,
Miox, Etfbkmt, Fuca1, Ldlrad3, Ep300, Fbxl8, Acvr2b, Spice1, Cys1, Nek6, As3mt, Ugt2b34, Rad54b, Cyb5a, Ubxn2a, Rnf150, Gsto2, Lrrc71, Pgm3, Notum, Cdipt, Mfsd8, Txnip, Rad51d, Ccnj,
Zfp935, Tada3, Rsad2, Phkb, Gapdh, 3300002I08Rik, Rabac1, Zfp784, Dhrs13, Hdhd3, Mical1, Klf9, Rhobtb1, Cwc25, C8b, Noxa1, Coq5, Ppat, Fam234b, Glt6d2, Gm10719, Asb3, Tcerg1l, Msh3, Rnf144a,
Aff4, Clip3, H2ax, Rbbp9, Arfrp1, Ralgps2, Orm3, Lfng, Manf, Fubp3, Slc9a8, Six1, Mturn, Orc5, Slc17a3, Xrcc3, Pofut1, Pex1, Aqp3, Or8u9, Zfas1, Ttn, Hsf1, Samd15, Nudt6,
Ap4s1, Tmem82, Myl4, Brd1, Tcf24, Slc35f2, Klhl13, Pdcd4, Nme5, Myl12b, Nherf1, Abcd4, Serpina3k, Fa2h, Zfp2, Ap1m1, Mad2l1bp, Apom, Tagln, Gstp3, Zfp458, Rc3h1, Gsr, Crem, Rab11fip2,
Smndc1, Msmo1, Thoc2, Fam20b, Dpcd, Prkaa2, Mx2, Maged1, Acss1, Nxph1, Gsx1, Fam135a, Prkx, Stxbp2, Prss8, Defb38, Abhd13, Ripor3, Copa, Mcts1, Zdhhc12, Gdpd5, Yipf6, Dennd6b, Osbpl2,
Lrrk2, Clba1, Celf2, Sort1, Vps8, Card10, Tox3, Ifnlr1, Pnp, Pabpc2, Map7d1, Lst1, Fgf1, Gpn2, Cyp4a31, Pepd, Clip2, Arap3, Nemp1, Pkia, Itgb3bp, Zbtb18, Gm11437, Ankrd9, Gstz1,
Cbs, Aida, Slc35g1, Mt2, Eif4g1, Tmem117, Mrrf, Tmem259, Rps9, Ahsg, Mlec, Arhgef7, Pck1, Dock10, Tmem41a, Spag5, Rnf169, Flcn, Dld, Mmp8, Spp1, H2bc18, Cptp, Anxa4, Pogz,
Slamf7, Gjb4, Ammecr1l, Mgat5b, Pde6d, Cdc16, Vps33b, Gnptab, Scamp2, C030005K15Rik, Gatd1, Cibar1, Cyb5rl, Usp34, 9130230L23Rik, Rps11, Ptprr, Htatsf1, Plxnb2, Lpcat1, Hmx2, Snrk, Dnmt3b, Tmem65, Bcl2l11,
Pou2f2, Map2k5, Dyrk3, Mmaa, Plg, Tubgcp5, Rab11fip4, Ralb, Efcab14, Arap1, Marchf9, Alg1, Ccdc180, Bicd2, Pex5, Tnfrsf1a, Apbb3, Shcbp1, Ndufb9, Prlr, Ssbp1, Pomk, Edem1, Gna14, Ssx2ip,
Iqce, Gpr137, Prdm10, Stag2, Tcte2, Klc4, Gm17087, Plin2, Mrtfb, Trmt1l, Gm28230, Golga1, Atp6v1a, Trafd1, Cldn2, Ssh2, Clu, Agk, Trim72, Bcap29, Fundc1, Or4f14, D17H6S53E, Grcc10, Pkmyt1,
Irf2bpl, Plin5, Rnf111, Tymp, Tbc1d10a, Appbp2, Vav2, Pltp, Cyp2e1, Bmp6, Dok7, Gbp2, Gadd45a, Zc2hc1c, Lbr, Ttc7b, Ric8b, Cfl1, Ripply1, Usp25, Ngly1, Ccdc22, Tgif2, Dnai1, Znrd2,
B3galnt2, Mbnl1, Cpa2, Odf2l, Cd160, Gpsm3, Vamp1, Kank2, Cyp2d26, Fgf15, Mblac2, Padi6, Eps8l3, Spsb3, Fabp7, Ppp2r3c, Fancm, Sdk1, Tardbp, Pla2g7, Hmgcl, Gcc2, Wipi2, Pak4, Samhd1,
Slc2a5, Oas3, Fgfr1, Prkce, Or7d9, Ankrd35, Eif2ak2, Padi2, Zswim5, Lgsn, Pde4b, Ky, Rmi1, 4930550C14Rik, Rdh9, Wwc1, Tmem170b, Paxx, Cox5a, Phf1, Rangap1, Mical2, Magi3, Slc35f1, Dpy30,
Ccpg1, Psip1, Abhd17b, Eefsec, Ntmt1, Cfap221, Bcl3, Cd9, Astn1, Crtap, Tyw1, Stoml2, Akap7, Phactr1, Dnaaf3, Tob2, Lect2, Prrc2c, Nsun3, Zfp286, Syngr3, Atf5, Haao, Rragc, B9d1,
Gm20518, Irf2, Dhrs7, Syf2, Ralgds, Ctu1, Aurka, Zc3hav1l, Letm1, Radx, Hmgb1, Gdf15, Phc3, Naga, Ptpn9, Rbfox2, Ess2, Septin5, Dbr1, Serpini1, Ffar4, Mtco1, Shox2, Bckdha, Plec,
Sod1, Ube2v1, Slc16a3, Efna1, Serf2, Ube3c, H2ac22, Gpld1, Nhlrc3, Tsr3, Dennd4b, Crybg3, Henmt1, Mrpl58, Cenpb, Chchd4, Ostf1, Ipo7, Orc2, Ttc1, Atp10d, Deaf1, Mtif3, Castor1, Fhip2a,
Igsf8, Eif2b3, Oard1, Fto, Zkscan14, Gcsh, Iqgap1, Zfp579, A130051J06Rik, Pla2g2e, Klhl26, Atp1b3, Ip6k1, Lzts2, Fyco1, Dlg4, Tpst2, Acadsb, Herpud2, Papss1, Tmem109, 3110070M22Rik, Noc2l, Igfbp6, Trp53inp1,
Set, Cpe, Zfp64, Zfyve28, Lix1l, Cplane2, Proser2, Ralgapa2, Ifi207, Man2b1, Nubp1, Tada1, Zfp326, Lrrc18, Nanp, Intu, Hspa4l, Tab1, Pacsin3, Aldh1l2, Rbm4b, Ankhd1, Suclg2, Abcb8, Fignl1,
Garin5a, Slc39a14, Mnmip1, Acy1, Phospho1, Actn4, Zc3h12c, Kiaa0895, Calcrl, Plppr2, Drap1, Hspb6, Siah1b, Cdca8, Nrp2, Gm4952, Mocs3, Dlx2, Serpina1a, Kcnq1, Kat6a, Higd2a, Parg, Madd, Sirpd,
Asb1, Parvb, Adgrv1, Naa80, Eif4g3, Ddhd2, Prkcg, Rufy1, Tsc22d2, Rab5if, Pjvk, Gm26620, Ift20, Prf1, Kif11, Scube1, Tfeb, Lat2, Ubc, Nme8, Pja2, Prkacb, Zfx, Inpp1, Or4c106,
Zfyve27, Atp1a2, Zdhhc5, Lzts3, Qpctl, Rab43, Uqcrq, Cracr2b, Ces2g, Pstk, Kif20a, Akap1, Dtx2, Bmi1, Ccl7, Lysmd3, Mtm1, Tln2, Bco1, Junb, Pdgfa, Inip, Spart, Wnt16, Vill,
Dhps, Cbfa2t3, Tmem154, Mtmr6, Zbtb10, Entrep3, Slc25a23, Trpm5, Ube2q2, Zfp952, Nfatc3, Mrps27, Xrcc6, Tigd3, Zmpste24, Pcid2, Gtf2f2, Nat10, Xkr6, Hsdl1, Zfp493, Tnfaip6, Cdkn1a, Usp37, Hnrnpul2,
Sorbs1, Vtn, Psmd5, Rp1, Uba7, Fxn, Crip1, Erbb4, Abtb2, Khk, Gm14410, Src, Babam1, Snrnp25, Rab3d, Mpc2, Ankrd28, 4933415A04Rik, Prkci, Nqo1, Zfp114, Pfdn2, Hamp2, Gm13275, Atxn1,
Rpp38, F8, Ca2, Rps23, Spata7, Unc119b, Pink1, Jmjd8, Tubgcp3, Psma7, Sema6b, Krcc1, Tmem229a, Pcnp, Aqr, Ppp2ca, Mpzl3, Kif2c, Rab12, Zfp947, Nudcd3, Prdm2, Zfp3, Sik1, Lrp12,
Tmem222, Zbtb48, Slc38a7, Klhdc8a, Gm12258, Cxcl10, Tex2, Obox8, Rnf10, Scube3, Gdpd2, Chmp2b, Tectb, Tprn, Igsf6, Kynu, Gtf2h5, Mmp13, Gdf9, Usp19, Park7, Rras2, Lsg1, Shbg, Sap30bp,
Knl1, Atp10b, Rab11b, Tnip2, Tdrkh, A530084C06Rik, Mdm4, Gamt, Meis2, Usp48, Slc38a6, Ggh, Vrk1, Cyth1, Rpl34, Cdc25b, Ganc, Aqp11, Ramac, Ccdc43, Edem3, Ndufb3, Mzf1, Klhl24, Nup35,
Slc36a2, Nlrp1b, Usp42, Gm17268, Casp7, Zfp521, Cpb2, Nelfb, Cep57, Stat3, Clec12b, Mkln1, Kctd10, Hipk4, Ank, Rfc5, Txndc5, Zfp189, Ddx11, G6pdx, Pxmp4, Pld3, Brpf1, Zfp606, Perp,
Supt20, Cic, Il1rl2, Zfp808, Ndufs4, Nus1, Cd55, Pdcd2, Acat1, Aspm, Clec5a, Zfp36l2, Rinl, Klhl25, Tamm41, Ehhadh, Polr2a, Kdg4, Alkbh4, Stip1, Prkar2b, Homez, Xtbd1, Cage1, Ergic2,
Trappc5, Nek2, Antkmt, Zdhhc6, Col4a1, Plxnd1, Pld5, Rsph14, Ghdc, Fblim1, Map10, Agfg1, Cr2, Dennd2c, Trp53i13, Skic3, Slc52a3, Fabp4, Cbx8, Kat8, Apoa4, Npm3, Cdh5, Bcam, Hebp1,
Nedd9, Myh9, Kdelr2, Fanci, Nfasc, Pcmtd1, Rab11fip3, Cdk5, Tubgcp4, Cimip3, Lag3, C1qtnf1, Armc7, Gabarap, Dpp9, Ppfia4, Ttpa, Ints3, Cd180, Rmnd5a, Bicdl1, Per1, Nudt22, Cadm4, Abhd12,
Zcchc4, Wrap53, Ms4a6d, Higd1a, Rhbdd3, Rap1gds1, Nnt, Wnt6, Coa6, Dhrs11, Gjb2, Pip5k1c, Dus2, Metap2, Garem1, Ankle2, Mlycd, Zfp568, Gpatch11, Trim32, Msr1, Eps15l1, Slc22a26, 2310061I04Rik, Hcrtr1,
Vps11, Ttc39b, Ddx60, Cfap46, Kbtbd11, Cbx1, Lrrc66, Tmem186, Egfr, Hnmt, Prickle2, Cep131, Duxf3, Elmod3, Zfp185, Pik3c3, Ikbkb, Ppp1r2, Cdk19, Tsen15, Cyp4v3, Mef2a, Snn, Ccdc85a, Plag1,
Pidd1, Dnajc24, Cts3, Tfcp2, Adcy3, Cgn, Sema6a, Wfdc3, Ptpn12, Psma6, Plekhb1, Zcchc17, Zfp541, Dnaaf2, Armcx3, Tut7, Slc27a4, Nrdc, Lrch4, Sh2d1a, Slc35a3, Tril, Gpr35, Fkbp10, Cetn2,
Oas1g, Mpped1, Fth1, Pcbp4, Hgsnat, Adap1, Bard1, Ly6g, F11r, Kremen2, Itgb6, Calm1, Ilkap, Lrrc24, Gemin4, Gm42878, Tbc1d32, Fbxl20, Ndufaf1, Tmem37, Cbr3, Rimkla, Prdx4, Cyp2g1, Gpr39,
Upb1, Vps13c, Gm14190, Rasgrp4, Slc1a5, Kbtbd2, Tnfaip8l2, Bok, Ephb6, Atg4a, S100a6, Nfatc2, Ddx6, Pdzd9, Ggcx, Pdzrn4, Spsb1, Cmss1, Snrpd1, Tmem45b, Gm19426, Sipa1l1, Psap, Ackr5, Edc3,
Ccdc40, Ttc22, Lztr1, Rad51c, Pan3, Tada2a, Gfer, Atp23, Nacc2, Arhgef4, Rnf166, Tssk3, Insc, Fbxl18, Leprotl1, 4930535I16Rik, Smcr8, Sod3, Prss46, Cd244a, Utp25, Tmeff1, Zfp526, Chmp2a, Snap23,
Ppip5k1, Sult6b1, Ccdc170, Grk4, Abca1, E030025P04Rik, Slain2, Fuom, Agtrap, Rnf115, Hirip3, Batf2, Washc3, Ninj1, Lman2, Card6, Nit2, Asic5, Bcas3, Gpd1, Sell, Mindy1, Stx17, Ccdc59, Brsk1,
Il15, Golph3, Rgs20, Prr5, Hivep3, Arhgap4, Timm44, Vash1, 2410002F23Rik, Faiml, Amy1, Slc5a6, Efna5, Tbcd, Ephb4, Hspa5, Ilk, Wdr5b, Tead3, Il20rb, Rassf8, Gngt2, Slfn3, Ss18, Susd6,
Slc25a22, Abhd16a, Mrps14, Commd9, Mrtfa, Selenoo, Ceacam16, Scaf8, Wdr7, Naa30, Gfm2, E030030I06Rik, Wdr31, Tc2n, Klhl1, Fkbpl, Uqcc3, Asap3, Ca5b, Irf1, Ctnnbl1, Nat8f2, Ccdc25, Mettl23, Lamp2,
Cnpy4, Cep164, Exoc2, Knstrn, Zfp354a, Nynrin, Il11ra1, Gsta3, Srgap2, Pask, Bbip1, Ndor1, Gm10720, Sox7, Mrpl10, Wbp1, Gm42791, Prr16, Gng5, Dclk3, Flvcr2, Azgp1, Nme7, Dysf, Fbxo16,
Naa12, Or5d35, Tex9, Hipk1, Mmp24, Ly96, Sf3b6, Nsmf, Brd2, Afg3l2, Mrpl28, Cers2, Slc41a3, Defb26, Hk1, Bod1l, Igf2, Il1rap, Slc48a1, Pigq, Dennd2b, Cyp2c68, Ggnbp2, Hk3, Cnpy2,
Ube2f, Trip12, Hrc, H2-T5, Scn8a, 4933414I15Rik, Scyl1, Edn1, Rac1, Ocln, Galnt2, Sox5, Tsn, Efr3a, Mrps34, Ppm1l, Ecd, Oog4, Ppp4r3b, Acot2, Dsel, Hemk2, Prrx2, Atp6v1f, Sart1,
Ddo, Ampd3, Oas1a, Cwc15, Cul7, P2rx3, Usf3, Zfp51, Slc7a15, Anapc7, Pds5b, Nipbl, Usp20, Prr14l, Ube2k, Tsga13, Gpsm1, Nlgn3, Teddm2, Asxl1, Rab8a, Scn3a, Celsr3, Chpf, Kifc5b,
Exosc1, Gpr137b, Lrrc45, Serpina3b, Ahrr, Dnah1, Srd5a3, Casp3, Gemin6, Rrp9, Ccdc186, Dhx57, Lgals9, Pigl, Pgrmc1, Arhgef10, Actl6a, Cxxc4, Pkn3, Ube4a, Cdc26, Ppp1r13l, Gm16253, Tuba3a, Adra1d,
Brpf3, Apba3, Gigyf2, Igf1r, Arpc5l, Ilf3, Ubqln1, Rpap2, Rpp25l, Inpp5e, Dnai7, Ddx19b, Mtmr1, Gpx3, Ppt1, Sgf29, Adamts15, Zfp787, Tgfb1, Rdh16f2, Sppl2a, Sms, Brd9, Slc22a27, Uchl4,
Atp8b2, Ccl9, Heca, Sec22c, Tlr5, Polr1has, Csde1, Pms1, Tefm, Scarb2, Ezr, Zfp397, Ccdc74a, Ndufv3, Afm, Naaa, Hnf1b, Uqcc1, Gm5148, Jund, 4930438A08Rik, Maff, Gbp5, Zbtb7b, Itgad,
Gstm5, Myh4, Morn1, Efnb2, Psmd14, Hexim2, Fam168a, Shc1, Mks1, Cttn, Rbm38, Zdhhc17, Aipl1, Kcnj13, Ltbr, Gm11146, Gapdhs, Cfap53, Rest, Gcn1, Mrm3, Gm10382, Dlg1, Ermp1, Qsox2,
Vps37d, Rapgef3, Snap91, Cd302, Chchd10, Vwf, Prdm15, Zfp711, Trpm8, Mapk4, Tuba1c, Map1s, Adck1, Acod1, Pitpnc1, Zfp655, Fam120a, Gm28041, Btf3, Haspin, Whamm, Itih4, Ercc8, Tarbp1, D2hgdh,
Fbxo30, Zfp708, Lca5, Cacna1c, Nmt1, Foxa3, Impact, Carm1, Nsmce3, Prdx5, Mtmr7, Ppib, Ano8, Gtf2h2, Pnliprp1, Kdm4a, Psmb1, Rasgef1b, Nubpl, Cfap119, Itpkc, Cep170, Scd2, Ddx41, 2310002L09Rik,
Erc1, Sumo3, Mup8, Clec4e, Uhmk1, Rps6ka2, Oscp1, Pisd, Arf5, Napg, Zfp598, Gins1, Tef, Parp14, Mutyh, Fancc, Mrpl16, Klhdc10, Zbtb17, Sdf4, Slc35b3, Sema6c, Atp13a1, Zfp970, Gm20696,
Nmnat1, Evi5, Pskh1, Gpatch4, Pcolce, Insrr, Zfp109, Asrgl1, Tlr12, Serpina3f, Mvk, Kctd5, Zfp735, Cd38, Tmem248, Dpp7, Llph, Mob2, Siral2, Sardh, Dstyk, Nxpe3, Cdk5rap3, Fuz, Sfxn2,
Or6c66b, Tor3a, Zfp110, Pex19, Als2cl, Olfml3, Tgfa, Parp6, Itih3, Blm, Oga, Ube2j2, Fam241a, Slc6a9, Abcb11, Sdr39u1, Or51af1, Chuk, Zfp148, Commd4, Nono, Rbm33, Strbp, Agmo, Slc7a10,
Zfp703, Mrc1, Kat2b, Map3k15, Lipt1, Hus1b, Mtor, Pnpla2, Tmem131l, Ankrd13d, Eml3, Plekhh3, 2610021A01Rik, Cnp, Akt2, Map2k3, Nat2, Mpzl1, Susd2, Tnfrsf21, C1ra, Cacfd1, Sir2l1, Kyat3, Serinc2,
Nubp2, Atp5mg, Nsd2, Txnl1, Sf3b3, Ddx52, Lrrc39, Cops7b, Pwwp3b, Ppp1r12c, Or51l4, Lamb2, Tusc2, Fam180a, Hus1, Dipk1b, Pnpt1, Adam9, Nfkbie, Isoc2a, Sh3bp5, Tmcc1, Sult2a3, Mrps31, Taf15,
Adamtsl4, Nrg4, H2ac25, Atl1, Slc12a8, Zfp874a, Lin7b, Trim13, Pdgfc, Med30, Nipal1, Zfp93, Serpinb6d, Serpina1c, Fubp1, Nr1h4, Pagr1a, Slc17a5, Wdr55, Hes1, Vma21, Prmt7, Alg11, Ly6m, Mthfd1,
Trappc4, Treh, Tex12, Ncf4, Saxo2, Mei4, Sstr2, Angptl2, Ephx1, Gcnt2, Gbp6, Cstf3, Hadh, Zfp628, Cimip5, Bnip2, Api5, Sh2b3, Rpl36a, Stx7, Rbm4, Ep400, Pcdh12, Arl15, Slc5a2,
Cerk, Ncoa4, Il17rd, Tomt, Zfp963, Abcb6, Tssk6, Ftl1-ps1, Pcdh11x, Mboat1, Dbndd1, Vps33a, Ranbp1, Dmxl2, Nsrp1, Rpl36, Rnf141, Hspa13, Gpbp1, Gm14325, Tmx1, Rps16, Atf1, Emilin1, Rrp1,
Gdf11, Sergef, Ttk, Cluh, Plin4, Tssc4, Ccdc122, Rrp12, Adamts1, Ipo13, Fam98b, Snrnp35, Plac1, Gli2, Tgfbr1, Ptpra, Armc8, Gsdme, Eny2, Zfp384, Vcan, Trmt9b, Traj56, Asf1a, Oser1,
Neu2, Gtpbp2, Apoo, Tfr2, Supt3, Ccdc97, Dpys, Zxdc, Cyb561, Klk1b24, Cdca2, Tma7, Egln2, Fbxo42, Gtf2ird1, Wdr47, Dennd2a, Nisch, Hyal1, Slc50a1, Rap1b, Dusp12, Nae1, Rita1, Rnaseh2b,
Rexo4, Tmem253, Commd2, Tceanc, Jrk, Abcg5, Mapk7, Rbx1, Frs3, Tnfsfm13, Tecpr2, Disp2, Slc39a6, Gnl3l, Zbtb4, 4930564D02Rik, E2f5, Cep152, Rcan3, Utp15, Comp, Sars2, Serpinb6b, Fam204a, Pik3r6,
Mgat5, Scarb1, Serping1, Mib2, Nwd1, Tubd1, Kansl2, Cog4, Cdca3, Fbxo7, Ufd1, Itpr3, Smn1, Trnt1, Zfp983, Mab21l3, Exosc8, Cacna2d2, Gm5460, Sgcb, Commd3, Or10v9, Carnmt1, Itpkb, Tgm2,
Prss16, Hyi, Pilra, Huwe1, Gsg1l, Mier1, Mt1, Kdm6a, Pglyrp2, Nelfa, Hdc, Mmp28, Rgs10, H2az2, Cd300c, Rassf3, Tmod4, Pdcd6ip, Ccdc120, Bzw1, Slc9a9, Hdhd5, Togaram1, Adgrl2, Adamts4,
Slc22a15, Aars2, Tpgs1, Med22, Tmtc2, Tsc1, Kctd12, Drc2, Ankrd40, Ighv7-2, Rccd1, Memo1, Golt1a, Terf1, Plcg1, Ccdc47, Psme2, Galnt18, Otud6b, Phf11, Ryr2, Pabpn1, Egr1, C8a, Nr0b2,
Bloc1s3, Ube2j1, Wdcp, Raph1, Lrrc8d, Trak1, Cabp2, Ppp3cc, Dusp10, Enpep, Sec14l5, Mapkapk3, Rab13, Tmem164, Cnot2, Arl2bp, Dixdc1, Mrps33, Taf1c, Glod4, Rab19, Smyd5, Stxbp6, Il27ra, Agbl4,
Srd5a1, Tspan14, Atxn7l3, Nectin4, Ccndbp1, Pdf, Arhgap31, Lamtor1, Zc2hc1a, Zfp287, Gtf3c3, Cx3cr1, Rpl35a, Lyrm1, 1810062G17Rik, Mrm1, Edc4, Zmym4, Txndc8, Sez6l2, Sgsm3, Thrsp, Dclk2, Foxn2, B3galnt1,
Eno2, Bora, Slc31a1, Vps26c, Hycc2, Vmn1r12, Cyp2d10, Gm3625, Sds, Polr1g, Sec61a2, Nedd4, Habp4, Cps1, Sirt3, Galntl5, Igsf5, Cwf19l2, Slc9a7, Snu13, Ptpn13, Slit2, Cyth3, Rb1, Wrnip1,
Zfp354b, Ddx49, Pi4k2a, Mapkbp1, Clk2, Slc39a9, Zfp763, P2rx5, Sanbr, Abcb1a, Sympk, Ifi30, Wnt10a, Acadl, Ubl3, Ppt2, Irgm1, Gm9945, Nupr2, Arpc1a, Mt3, Abhd2, Siva1, Zfp661, Tmed9,
Tas2r41, Gpat4, Dtl, Immp2l, Rcc1, Sugt1, C1ql1, Nudt18, Ibtk, Cisd3, Treml4, Hdgfl2, Dph1, Sting1, Slc9a4, Ncam2, Glce, Cd1d2, Irf4, Gm17662, Pofut4, Snx9, Ccdc62, Cdc42ep1, Dhx58,
Gadd45b, Zgrf1, Nup54, Apoh, Ppef2, Gm5478, Ddx24, Sdcbp, Creld2, Ccdc24, Kcna3, Timm9, Map3k4, Dnajc14, Pfdn6, Cep41, Map4k4, Rfwd3, Abhd6, Tm9sf2, Tmt1a, Jag1, Decr1, Actr6, Sumf1,
Nars1, Otop2, Clcf1, Polr2b, Xbp1, Nsun2, Ascl4, Qng1, Ptdss2, Gm10840, Lcmt2, Cep120, Miga1, Cyp2c37, Ndufs1, Cacna1s, Hpdl, Neurl1a, Trub2, Mrps18b, Rab29, Tcea2, Zmiz2, Itgb5, Gch1,
Smc6, Nckap5l, Dnajc8, Tubg2, Nln, Cdkn3, Smagp, Il24, Arl4c, Msto1, Pop4, P3h1, Nxpe5, Dedd2, Zfp790, Tmem229b, Akap9, Nr4a2, Slc25a46, Afg1l, Sash1, Rpa3, Csrp1, Sord, Tmem169,
Rpl32, Rab40b, Phyhd1, Smurf2, Lingo1, Lyl1, Stradb, Slc17a4, Nptn, Amacr, Tpmt, Sema5a, Rab25, Crybg1, Cenpt, U2af2, Stk32b, Hnrnpl, Hspe1, Fam234a, Trpt1, Lrrfip2, Dync1i2, Tnrc6b, Erich5,
Rad17, Layn, Lgals3bp, Pin4, Zfp26, Xpo5, Syncrip, Insl3, Kctd1, Sys1, 9130008F23Rik, Pgf, Fbxo8, L3hypdh, Tgfb2, Rlim, Nudcd2, Prrg2, Wdr54, Atp2c2, Rftn1, Pld1, Fzr1, Tubg1, Depdc5,
Slc12a4
